DYRK4
Homo sapiens, Harmonizome dataset Pathway Commons Protein-Protein Interactions

dual-specificity tyrosine-(Y)-phosphorylation regulated kinase 4. This gene encodes an enzyme that belongs to a conserved family of serine/threonine protein kinases. Members of this dual specificity kinase family are thought to function in the regulation of cell differentiation and proliferation, survival, and in development. Alternate splicing results in multiple transcript variants. Additional alternatively spliced transcript variants of this gene have been described, but their full-length nature is not known. [provided by RefSeq, Aug 2013] (NCBI Entrez Gene Database, 8798)

Link: http://www.ncbi.nlm.nih.gov/gene/8798
Set type: interacting protein
Association: protein-protein associations from low-throughput or high-throughput protein-protein interaction data
Measurement: association by data aggregation

Genes (18):
ATP1A1, CDIPT, CUL3, DYRK2, FBXO25, HAX1, HSP90AA1, HSP90AB1, NEDD4, PPP1CC, RB1CC1, RBBP4, RCN1, TECR, TTN, USP11, WDR33, YME1L1
